GTEx eQTL 2025
Organism: Homo sapiens
Source: Harmonizome
Significance values for all gene-SNP pairs testing likelihood that SNP affects gene expression

chr1_33442549_C_T_b38: A3GALT2
  SNP on Chromosome 1 (Genotype Tissue Expression, rs942483)
chr9_136385529_C_T_b38: ENTR1
  SNP on Chromosome 9 (Genotype Tissue Expression, rs12379380)
chr6_38751179_T_C_b38: DNAH8
  SNP on Chromosome 6 (Genotype Tissue Expression, rs72858280)
chr12_7213387_G_C_b38: PEX5
  SNP on Chromosome 12 (Genotype Tissue Expression, rs12426938)
chr1_75397404_G_A_b38: SLC44A5
  SNP on Chromosome 1 (Genotype Tissue Expression, rs1249811)
chr19_38769904_T_A_b38: LGALS7B
  SNP on Chromosome 19 (Genotype Tissue Expression, rs4547457)
chr6_56958200_C_G_b38: BEND6
  SNP on Chromosome 6 (Genotype Tissue Expression, rs34616943)
chr4_6272075_T_G_b38: WFS1
  SNP on Chromosome 4 (Genotype Tissue Expression, rs4280818)
chr19_40086145_C_G_b38: ZNF780A
  SNP on Chromosome 19 (Genotype Tissue Expression, rs58440570)
chr19_5911036_A_C_b38: CADPS
  SNP on Chromosome 19 (Genotype Tissue Expression, rs61064939)
chr17_537247_A_G_b38: VPS53
  SNP on Chromosome 17 (Genotype Tissue Expression, rs12951098)
chr4_2370524_G_A_b38: ZFYVE28
  SNP on Chromosome 4 (Genotype Tissue Expression, rs3128807)
chr5_128970638_C_T_b38: SLC27A6
  SNP on Chromosome 5 (Genotype Tissue Expression, rs10073185)
chr6_134993044_C_T_b38: ALDH8A1
  SNP on Chromosome 6 (Genotype Tissue Expression, rs7741626)
chr5_82006006_AC_A_b38: ATG10
  SNP on Chromosome 5 (Genotype Tissue Expression, rs61024879)
chr2_27520348_A_G_b38: FNDC4, MAP4K5
  SNP on Chromosome 2 (Genotype Tissue Expression, rs814295)
chr22_38589060_T_C_b38: JOSD1
  SNP on Chromosome 22 (Genotype Tissue Expression, rs5750629)
chr6_13328419_G_C_b38: TBC1D7
  SNP on Chromosome 6 (Genotype Tissue Expression, rs13212123)
chr7_75425615_C_A_b38: SPDYE5
  SNP on Chromosome 7 (Genotype Tissue Expression, rs236667)
chr7_100329188_C_T_b38: PILRB
  SNP on Chromosome 7 (Genotype Tissue Expression, rs150919431)
chr10_5151111_G_C_b38: AKR1C8
  SNP on Chromosome 10 (Genotype Tissue Expression, rs1761606)
chr2_189677460_T_C_b38: ORMDL1
  SNP on Chromosome 2 (Genotype Tissue Expression, rs10931430)
chr2_50417311_A_C_b38: NRXN1
  SNP on Chromosome 2 (Genotype Tissue Expression, rs12053271)
chr7_150338094_C_T_b38: LRRC61
  SNP on Chromosome 7 (Genotype Tissue Expression, rs11538922)
chr4_121670198_T_C_b38: ANXA5
  SNP on Chromosome 4 (Genotype Tissue Expression, rs2306421)
chr6_32993414_T_C_b38: HLA-DMA
  SNP on Chromosome 6 (Genotype Tissue Expression, rs57331574)
chr18_44693596_C_T_b38: SETBP1
  SNP on Chromosome 18 (Genotype Tissue Expression, rs72905594)
chr7_72768844_C_T_b38: TYW1B
  SNP on Chromosome 7 (Genotype Tissue Expression, rs67188607)
chr2_227369768_A_G_b38: MFF
  SNP on Chromosome 2 (Genotype Tissue Expression, rs74522771)
chr2_218244190_C_A_b38: ARPC2
  SNP on Chromosome 2 (Genotype Tissue Expression, rs6436047)
